GO Biological Process 2018
Organism: Caenorhabditis elegans
Source: WormEnrichr
Each entry lists genes annotated to a Gene Ontology biological process.

## postsynaptic membrane organization (GO:0001941)
Genes: frm-3, glit-1, lin-2, moc-1, lin-46, nlg-1

## neurotransmitter-gated ion channel clustering (GO:0072578)
Genes: frm-3, lin-2, moc-1, lin-46, nlg-1

## negative regulation of axonogenesis (GO:0050771)
Genes: png-1, unc-119, fsn-1, rpm-1, clec-38, glo-4, ppm-2

## negative regulation of response to external stimulus (GO:0032102)
Genes: jnk-1, goa-1, efa-6, fsn-1, rpm-1, pxn-2, kgb-1, vhp-1

## negative regulation of neuron projection regeneration (GO:0070571)
Genes: jnk-1, goa-1, efa-6, fsn-1, rpm-1, pxn-2

## negative regulation of response to wounding (GO:1903035)
Genes: jnk-1, goa-1, efa-6, fsn-1, rpm-1, pxn-2

## negative regulation of synaptic transmission (GO:0050805)
Genes: gbb-2, goa-1, gbb-1, gar-2, unc-122, pag-3, nlg-1

## cellular modified amino acid biosynthetic process (GO:0042398)
Genes: gcs-1, let-268, mai-2, mai-1, mboa-6, Y106G6E.4, gclm-1

## negative regulation of cellular catabolic process (GO:0031330)
Genes: R06F6.8, F54B8.4, gei-17, timp-1, cri-2

## positive regulation of DNA biosynthetic process (GO:2000573)
Genes: nlp-22, gei-17, nlp-2, mac-1, ulp-1

## embryonic ectodermal digestive tract development (GO:0048611)
Genes: toca-1, toca-2, let-653, gex-3, wsp-1, wve-1

## ectodermal digestive tract morphogenesis (GO:0048567)
Genes: toca-1, toca-2, let-653, gex-3, wsp-1, wve-1

## glutamate receptor signaling pathway (GO:0007215)
Genes: mgl-1, mgl-2, mgl-3, C30A5.10, dagl-2, glr-1, F35H10.10

## positive regulation of response to stimulus (GO:0048584)
Genes: chst-1, nse-4, gst-1, zmp-2, mev-1, skn-1

## amide transport (GO:0042886)
Genes: tag-296, K08E4.2, haf-1, cert-1, Y82E9BR.14

## synaptonemal complex organization (GO:0070193)
Genes: syp-1, syp-3, syp-2, scc-1, him-3, rec-8, smo-1, zhp-3

## neuroblast fate commitment (GO:0014017)
Genes: bet-1, hlh-14, hlh-2, unc-4, pag-3

## gland morphogenesis (GO:0022612)
Genes: hlh-6, unc-89, pha-2, let-502, sma-1, unc-52, pyr-1

## positive regulation of neurotransmitter transport (GO:0051590)
Genes: unc-26, inpp-1, unc-18, slo-2, ida-1

## ERBB signaling pathway (GO:0038127)
Genes: let-23, ral-1, lin-3, lin-7, let-60, rgl-1, ipp-5

## regulation of plasma membrane bounded cell projection assembly (GO:0120032)
Genes: ttx-1, rab-28, itr-1, cap-2, unc-115, gsp-3, gsp-4, twf-2

## positive regulation of JUN kinase activity (GO:0043507)
Genes: mkk-4, unc-16, max-2, sek-6, mek-1, jkk-1, sek-3

## negative regulation of multi-organism process (GO:0043901)
Genes: egrh-1, oma-2, oma-1, wee-1.3, kgb-1, vhp-1, rig-6

## positive regulation of cell morphogenesis involved in differentiation (GO:0010770)
Genes: grdn-1, sax-7, plx-1, mnr-1, kpc-1, plx-2, dma-1

## reproductive system development (GO:0061458)
Genes: let-23, smg-4, lin-3, sem-5, smg-1

## regulation of protein polymerization (GO:0032271)
Genes: eps-8, tac-1, tppp-1, lev-11, exc-6

## negative regulation of supramolecular fiber organization (GO:1902904)
Genes: unc-78, vab-19, ptrn-1, tac-1, apr-1, zyg-8, lev-11, unc-94

## negative regulation of protein depolymerization (GO:1901880)
Genes: ptrn-1, tac-1, apr-1, zyg-8, lev-11, unc-94

## positive regulation of vacuole organization (GO:0044090)
Genes: atg-7, rsks-1, unc-26, inpp-1, lgg-1, rbg-1

## proximal/distal axis specification (GO:0009946)
Genes: lin-17, wrm-1, lin-18, lit-1, pop-1, sys-1

## negative regulation of DNA-dependent DNA replication (GO:2000104)
Genes: msh-2, lon-1, tipn-1, lin-35, smrc-1, tim-1, msh-6

## negative regulation of hydrolase activity (GO:0051346)
Genes: sti-1, ZK632.12, mai-2, mai-1, gfrp-1, uri-1, mel-11, sbt-1

## organelle disassembly (GO:1903008)
Genes: mbk-2, epg-7, Y119D3B.14, pelo-1, meg-2, meg-1

## ribonucleoprotein complex disassembly (GO:0032988)
Genes: mbk-2, Y119D3B.14, stip-1, pelo-1, meg-2, meg-1, mog-5

## regulation of mitotic sister chromatid segregation (GO:0033047)
Genes: rod-1, ppk-1, npp-3, npp-13, csnk-1, npp-5, mdf-1, spdl-1

## regulation of transport (GO:0051049)
Genes: ltah-1.2, gpx-1, F54C9.7, B0041.5, nspg-6, vha-5, nhx-2, mif-3

## regulation of protein modification process (GO:0031399)
Genes: parg-2, parg-1, F55C10.5, tag-343, pafo-1, mig-2

## cell part morphogenesis (GO:0032990)
Genes: unc-53, phb-2, phb-1, mig-10, immt-1, abi-1, immt-2

## purine ribonucleotide catabolic process (GO:0009154)
Genes: ndx-8, mig-23, apy-1, Y92H12BL.5, pde-2, pde-1, pde-4

## RNA-dependent DNA biosynthetic process (GO:0006278)
Genes: trt-1, smg-7, smg-6, mrt-2, mrt-1, rpa-1, rad-50

